foot cartilage condensation
Mus musculus, Alliance of Genome Resources curated wild-type expression

Identifier: EMAPA:32657
Parent terms: is a hindlimb cartilage condensation; part of foot mesenchyme
Child terms with annotated genes: hindlimb digit cartilage condensation (24)
Aspect: anatomical structure

Genes expressed here (6):
- Col27a1 (collagen, type XXVII, alpha 1): (TS22, immunohistochemistry) PMID:17331945
- Fstl5 (follistatin-like 5): (TS23, RNA in situ) PMID:33105483
- Hmgb1 (high mobility group box 1): (TS22, immunohistochemistry) PMID:23860260
- Rarg (retinoic acid receptor, gamma): (TS22, RNA in situ) PMID:2161730
- Sox9 (SRY (sex determining region Y)-box 9): (TS22, immunohistochemistry) PMID:23860260
- Tgfb1 (transforming growth factor, beta 1): (TS23, immunohistochemistry) PMID:2465297

Further genes annotated to more specific terms (22):
Vcan, Elk3, Matn1, Myb, Mir140, Ccn1, Col2a1, Cyp26b1, Gas1, Fbln1, Gli1, Cdon, Irx1, Trps1, Ofcc1, Ihh, Gli2, Esr1, Gdf5, Dipk2a, Fbln2, Rspo1
